microRNA set: retinal blood vessel morphogenesis (GO:0061304)
Species: Rattus norvegicus
Database: miEAA, GO Annotations indirect mature

microRNAs (1):
rno-miR-29b-3p
